positive regulation of piRNA transcription
Homo sapiens, Gene Ontology annotations

Any process that increases the frequency, rate or extent of the synthesis of piRNA.

Identifier: GO:0140543
Parent terms: is a positive regulation of DNA-templated transcription; is a regulation of piRNA transcription
Regulates: positively regulates piRNA transcription
Aspect: biological process
Evidence codes: ISS sequence or structural similarity

Genes annotated directly (1):
- MYBL1 (MYB proto-oncogene like 1): involved in, ISS
